# Translocon associated protein complex subunits

Organism: Homo sapiens
Source: HGNC gene groups

The TRAP complex regulates glycosylation for a subset of ER-translated proteins under conditions of ER stress. References: PMID:7916687, PMID:33523898, PMID:24218363, PMID:32453970.

Members (4):
SSR1, SSR2, SSR3, SSR4

Identifier: HGNC group 3740
